# positive regulation of blood vessel remodeling (GO:2000504)

Organism: Mus musculus
Source: miEAA, GO Annotations indirect mature

microRNAs (5):
mmu-miR-329-3p, mmu-miR-362-3p, mmu-miR-466i-3p, mmu-miR-484, mmu-miR-3082-5p
